Organism: Drosophila melanogaster
Source: Alliance of Genome Resources curated wild-type expression

Genes expressed here (1):
- zfh2 (Zn finger homeodomain 2): (larval stage, immunohistochemistry) PMID:1426635

Structure: abdominal 3 neuroblast NB3-5
Any neuroblast NB3-5 (FBbt:00001375) that is part of some abdominal segment 3 (FBbt:00000024).
Identifier: FBbt:00003599
Synonyms: A3 neuroblast 9; A3 neuroblast NB3-5; abdominal 3 dorso-lateral neuroblast; abdominal 3 neuroblast 9; abdominal 3 neuroblast NB3-5; neuroblast 9 of abdominal segment 3
Parent terms: is a abdominal neuroblast NB3-5; is a anterior abdominal neuroblast; part of abdominal segment 3
